GO term: tRNA (m2G10) methyltransferase complex
Species: Arabidopsis thaliana
Database: Gene Ontology annotations
Description: A protein complex required for the methylation of the guanosine nucleotide at position 10 (m2G10) in tRNA. In S. cerevisiae, this complex consists of at least two subunits, Trm11p and Trm112p.
Identifier: GO:0043528
Parent terms: is a tRNA methyltransferase complex
Aspect: cellular component
Evidence codes: IBA biological aspect of ancestor

Genes annotated directly (2):
- AT1G22270 (Trm112p-like protein): part of, IBA
- AT1G78190 (Trm112p-like protein): part of, IBA
